Anti-Neutrophil Cytoplasmic Antibody-Associated Vasculitis
Homo sapiens, Enrichr library PhenGenI Association 2021

Set type: genes mapped to variants associated with a trait
Resource: https://www.ncbi.nlm.nih.gov/gap/phegeni

Genes (41):
- ARHGAP18 (Rho GTPase activating protein 18)
- ASS1P4 (argininosuccinate synthetase 1 pseudogene 4)
- AZU1 (azurocidin 1)
- C1GALT1C1 (C1GALT1 specific chaperone 1)
- COL11A2P1 (collagen type XI alpha 2 pseudogene 1)
- F8 (coagulation factor VIII)
- FMR1 (fragile X messenger ribonucleoprotein 1)
- FMR1NB (FMR1 neighbor)
- HLA-DPA1 (major histocompatibility complex, class II, DP alpha 1)
- HLA-DPA2 (major histocompatibility complex, class II, DP alpha 2 (pseudogene))
- HLA-DPB1 (major histocompatibility complex, class II, DP beta 1)
- HLA-DQA1 (major histocompatibility complex, class II, DQ alpha 1)
- HLA-DQA2 (major histocompatibility complex, class II, DQ alpha 2)
- HLA-DRB1 (major histocompatibility complex, class II, DR beta 1)
- HMGN1P30 (high mobility group nucleosome binding domain 1 pseudogene 30)
- KLHL4 (kelch like family member 4)
- LINC00426 (long independently transcribed non-coding RNA 426)
- MAGEC2 (MAGE family member C2)
- MTCO3P1 (MT-CO3 pseudogene 1)
- MYL12B (myosin light chain 12B)
- NLGN4X (neuroligin 4 X-linked)
- PA2G4P1 (proliferation-associated 2G4 pseudogene 1)
- PABPC5 (poly(A) binding protein cytoplasmic 5)
- PABPC5-AS1 (PABPC5 antisense RNA 1)
- PCAT5 (prostate cancer associated transcript 5)
- PCDH11X (protocadherin 11 X-linked)
- PHTF1 (putative homeodomain transcription factor 1)
- PRDX2P1 (peroxiredoxin 2 pseudogene 1)
- PRKX (protein kinase cAMP-dependent X-linked catalytic subunit)
- PRTN3 (proteinase 3)
- RPL24P9 (RPL24 pseudogene 9)
- RPL31P59 (ribosomal protein L31 pseudogene 59)
- RPL7P37 (ribosomal protein L7 pseudogene 37)
- RSL24D1P11 (ribosomal L24 domain containing 1 pseudogene 11)
- SERBP1P4 (SERPINE1 mRNA binding protein 1 pseudogene 4)
- SERPINA1 (serpin family A member 1)
- SERPINA11 (serpin family A member 11)
- SPANXN4 (SPANX family member N4)
- TSC22D1 (TSC22 domain family member 1)
- UBE2V1P9 (UBE2V1 pseudogene 9)
- WNT9B (Wnt family member 9B)
